Organism: Homo sapiens
Source: Harmonizome dataset CTD Gene-Disease Associations
Set type: disease
Association: gene-disease associations by manual literature curation
Measurement: association by literature curation

Genes (1192):
SCD, RPGRIP1L, POMC, IL1B, CXCL8, TNF, CAT, CASP3, IL6, IL4, NOS2, BAX, MAPK3, BCL2, JUN, CCL2, IFNG, MAPK1, SOD1, VCAM1, GSR, APP, CRYAB, DUSP1, HMOX1,
GSTP1, PRL, PARP1, ALB, BDNF, FAS, TP53, CDKN1A, MYC, ETS2, FOS, CTNNB1, VEGFA, ICAM1, HSPA1A, SQSTM1, SOD2, NOS3, NR3C1, RELA, HSPA5, PLA2G4A, FN1, NFKBIA, HIF1A,
IL2, GEM, GJA1, CKB, IL10, IGF1, MCL1, DDIT3, ATXN3, CD44, TH, GADD45A, TNFSF10, EGFR, CDH1, NR4A2, ACTA2, MAPK8, TUBB3, PPARG, GCLM, DRD2, HSPD1, PTGS2, ATF3,
ITGB1, EGR1, CRP, IL1A, CREB1, BCL2L11, CCND3, G6PD, CYP1A1, MPO, TPI1, GSK3B, HSPA1B, CLU, TFRC, CEBPB, NUPR1, CASP7, FOXO1, HSPA4, BAIAP2L1, CDKN1B, RELN, HSPA1L, TF,
EIF2AK3, AKT1, CCNB1, YWHAE, BID, HSP90AA1, CASP9, TNFRSF10B, TGFB1, CCNA2, NFKB1, CYCS, RND3, PIK3R1, MAPK14, CEBPD, HPCAL1, BCL2L1, BIRC3, CALR, EIF2A, RGS2, TNFAIP3, TIMP3, GSTT1,
ARC, CCND1, FSHB, GPX1, ADM, ABCB1, SLC20A1, FABP1, RGS20, CFLAR, GPAT3, SLC30A1, PPP1R15A, DNAJB4, IRF9, MMP2, ACO2, KRT19, CASP8, ATP1A1, CXCR4, NQO1, TRIB3, FASN, SP1,
KLF4, HSPB1, ATF4, PGF, GPT, ATF2, COL1A1, PSRC1, CCNE1, IGF1R, UBE2C, MCM2, GPER1, CSNK2A1, LMNA, MAPK9, GOT1, AIFM1, GSTA2, BCL3, FNTB, TK1, TXNRD1, GCLC, SERPINE1,
PHLDA3, KLHL24, ALAD, PPIA, NR4A1, EGR2, PRDX2, SLC3A2, KLF6, MT2A, MIR34B, CYP2C9, RACGAP1, SRC, CYP2E1, LDHA, NFE2L2, CASP6, NGF, MAP2K1, CA2, SLC2A1, DACT1, OGFOD1, CCN2,
RARA, PTK2, ADRB1, RELB, CD36, CXCL1, MAP4, P2RX4, TCF3, PTEN, IL5, BAD, LRRFIP1, RBM39, MMP9, MAP3K1, PECAM1, STC2, SOX9, HSPA6, MAP2K2, SLC7A11, STAT1, TXN, MME,
AKT2, BIRC5, FGF2, IGFBP4, DNMT3B, IRS1, EP300, ANXA1, XIAP, CYP3A4, EIF1, IRAK2, SERPINH1, BUB1, TMSB15B, BAG3, ATP5F1B, STAT2, ABCC2, ISYNA1, ERBB2, SLC11A2, LHB, SLC22A5, MAPT,
GHR, FOXA1, ATM, S100A4, PTGS1, PPL, PLAAT4, BACH1, GAD1, CCL3, CCR2, GSN, SLC1A2, ELF3, ALDOA, CTSD, DCAF8, TOB1, COQ8A, FOSL1, EEF2K, HMGCR, DNAJB9, DEPP1, QPRT,
KYNU, GGT1, GSS, CSF2, MTR, NCOA3, BAG1, ZFP36, ZNF79, ALG2, OSMR, INHBA, SLC16A1, NOS1, DUSP10, CEBPA, FOSB, CTSL, MR1, KRT17, SLC22A4, CD47, MXD1, MAP2K3, SERPINE2,
CYP2C8, MTOR, SQLE, CIDEB, PEMT, CCL5, LDLR, ACACB, XPA, LOX, AGT, ZMIZ1, S100A9, EHBP1, RLIM, TNFRSF1A, PHLDA2, MAP3K8, ATF5, RRAD, JUND, SMTN, IRX3, PDGFRB, CASP2,
DUT, LEP, NDRG2, C21orf91, ARG1, NFATC4, TIMP1, PRKCE, PPP3CA, PENK, BRAF, RAD51, S100A8, GAPDH, ACHE, PRKCB, TOP2A, CDC14B, H2BC5, TENT5A, WT1, SLC29A1, EPO, APOE, TLR4,
ANXA2, CYBA, ARNT, EIF5, XDH, RGS4, SLK, PNPLA8, ACACA, FASLG, CHAC1, MED11, SHANK2, RANGAP1, HSPB8, CPT2, EFNA1, ARHGEF3, UGCG, DNMT1, UBE2L3, H1-10, BST2, HJURP, FADS1,
CCNB2, SLC1A1, IL4R, ODC1, MGST1, AHR, MDM2, EEF1A2, NPY, GPX3, PTHLH, TGFB2, MIR93, DRD1, TJP2, RSRP1, EFNB1, ATP7B, FOSL2, DUSP5, PLG, EIF4EBP1, MAOA, TAC1, HSP90B1,
EZR, ALPL, SOCS3, MMUT, XRCC6, STX3, TRPV6, CKS2, GSTM1, TGFBR1, INHBE, SGK1, TRAF4, HSDL2, MMP13, PCK1, EEF1A1, KLF10, DNMT3A, CES1, CAMK2A, ERN1, GSDME, SFXN1, DICER1,
NF1, CSF1, CCND2, MT3, OSBPL7, PRKCG, ITGA3, TSPYL2, AGO2, MEF2A, CTSB, LCN2, BRCA2, HMGCS1, GSTM3, PTGES, EIF3B, MAP3K7, SOX18, MYH7, ID2, STAT3, CPT1A, FADD, FBXO11,
CCNT1, APLP2, CAV1, C3, PMAIP1, CD14, IFNA1, GPC1, TNFRSF10A, DMBT1, HIGD1A, CYP26A1, TNC, CCNL1, CYP2D6, ACE, HSF1, FABP4, GRHL3, PCDH7, KCNJ8, IGFBP2, CYP24A1, S100A6, EDN1,
BSG, ILK, HDAC1, PDE4B, BHLHE40, VTN, LIF, DCXR, HMGB2, TP53INP1, MYEF2, SYBU, CXCL12, ALDH2, PHYH, IVL, PDLIM7, EPOR, MIR361, MGP, NAT1, PDGFRA, TPD52L1, USP18, TP53I11,
PLAU, PTPN6, GFAP, CAMK4, MFNG, ATP8B2, FRMD8, ARG2, CITED2, ITPR1, F2, NRP1, CYP1A2, H3-3B, FUS, ASPH, IER5, IFIT2, ZBTB16, GSTA4, PPARA, EYA2, MIR146A, CTSH, ABCC1,
PA2G4, PRR11, SOCS6, GRB10, ACKR3, RAF1, PHLDA1, IGFBP3, GRIN2B, CHD1, BICD2, ACSL5, COMMD3, MYO18A, F2R, SLC2A3, SERPINA3, TRADD, ST6GAL1, BARD1, LMCD1, TAGLN, ALAS1, FLT1, AQP3,
PGD, GNG4, BAG5, MT1M, MT1E, GRIA2, SDF2L1, CLK1, SNAI2, SHB, QKI, WIPI1, ADORA2B, PRKCA, MX1, TPM1, FOXA2, ADH4, PTGER2, FMO5, CXCL2, IL1R1, DHFR, CKS1B, ADAM17,
ACADL, S100P, GADD45G, IGFBP5, TJP1, RSBN1L, MIR185, DLGAP4, ARPC4, HJV, HEXIM1, STAT6, IL23A, MIF, HSPA8, ITGA2, TRIP13, CTBP1, MIR22HG, SLC39A11, SBNO1, RYBP, DLGAP5, AHNAK, S1PR1,
COL2A1, IL24, MUC1, CYP1B1, TCF21, USPL1, GFOD1, BMP2K, SBK1, RTP4, DEPTOR, LYN, MIR186, CD40, RUNX2, ENO3, SPTAN1, NFIB, GLUL, RGL1, GPD1, TRIB1, PKM, TBC1D3, IL15,
FHL2, IFIT3, SMAD3, CDC20, BORA, CLK4, KIF14, RFTN1, BBC3, THBS1, ID3, RASSF1, DNAJC3, MIR324, KCNH2, OPRD1, PTX3, SLC2A5, APOB, ALDH1A1, TAP1, TLR2, GRIK2, RAPGEF2, RB1,
MFN2, JDP2, TIMM23, VASN, BIRC2, STAT5A, SPTBN1, PER1, GLS, NFKBIZ, RBL2, GH1, ASNS, SLC6A3, CRH, CYP3A5, IER3, ZFAND2A, ALDH6A1, KIF23, ISG15, EPHA4, UBE3A, GALNT10, CLCF1,
PALS2, CRYAA, RRM2, CCN1, COL18A1, ZBTB35, SFN, FKBP4, KRT8, MIGA1, CDK4, UROD, MSH6, CDK2AP2, CYP2R1, PIK3C2A, PELO, KLHL21, FARSB, DEPDC1B, CD70, SEC62, GSTA1, AFP, NFKB2,
UBC, TCF4, IFIT1, SLC1A3, PCNA, COL3A1, GPAM, LPP, PITX2, MCCC2, FGD4, CCR5, CXCL10, OPRM1, ANXA4, GAL, PDIA4, VPS11, HES4, MAP2, OSBPL1A, RAI14, SELENOM, SLC19A1, VDR,
HERPUD1, PLCB1, SELE, ADCY6, NUCKS1, FANCC, RPL32, PSD3, IFI6, XRCC1, AREG, UCP1, PLA2G2A, SPHK1, EGF, SNCA, TAT, C1S, CAPN2, DDR2, SPINK1, PLEC, MACF1, MYOF, NACC1,
GJB2, SPATS2, TMPO, TPM3, MIR25, ENO1, XBP1, ABCG1, CDC25A, PLPP3, E2F1, PAK2, MYO6, RAB30, CADPS2, HNRNPAB, XAF1, DKK1, IL33R, HAVCR1, BTG2, MGMT, EPHX1, CHEK1, SOCS2,
SOS1, TLR1, MBD1, ZYX, TMED2, CALM1, SESN2, NFIL3, NPTXR, RBP1, GRN, GJB1, IDH1, NUSAP1, DLX2, UBE2D2, P4HA2, NRTN, PSPH, HTR2C, MCM4, S100B, PDK1, TFAP2C, UBE2D3,
PFKFB4, CDK5R1, PRKAA1, LTF, RRS1, DDIT4, HSD17B4, MAP3K5, GAP43, UCP2, SCGB1D2, CNIH3, DMAC2L, RPS6KA2, RHOQ, SRSF3, DESI1, ATP1B1, RPS6KB1, RGCC, ADCY7, GAB1, ABHD2, SVIL, SET,
PPP3R1, SERTAD1, BBOX1, FBXO30, NABP1, NCAPD2, CDKN2B, CYP7A1, SERPINB2, HDAC3, PPBP, GART, SKAP2, MAPK11, RHEB, ITIH4, TNS3, TCF7L2, CACYBP, INS, AAK1, ADNP2, CHMP5, MIR99B, UNG,
CCNG2, CP, KLF9, HDAC5, PMEPA1, EIF3A, RPL10, DDX17, TMT1A, ENC1, HBA1, ACSS2, ABHD4, SLC7A7, DHRS2, KDELR3, POU1F1, FRS2, SLC6A4, NTRK2, PLA2G10, FGD5, TMEM144, MIR99A, TYMS,
GCNT2, CRIP1, CMBL, RBBP6, PTMS, UQCRC1, SLCO4A1, MASP1, RPL23, GLIPR1, OGA, ELOVL6, NFIC, ERCC1, G0S2, TSC22D3, MT1A, NPY1R, QSOX1, GM2A, TNFRSF1B, POGK, ZNF148, ZBTB22, LMOD1,
FCF1, DNAJA2, RAB26, DBN1, KIF22, BCL10, KDR, OPTN, HNMT, DDB2, AGR2, FLNB, BCAR3, NOX4, HRH1, IFRD1, SIRT1, LGALS1, MSMO1, MRAS, RBPMS, EIF2AK1, GRIN2A, EIF4G1, RPL38,
SLC22A1, EPB41L1, WAPL, AURKA, SLC40A1, MT1F, HNRNPH1, ACADM, EIF2S1, GPR107, PDLIM1, KPNB1, CHORDC1, RNF113A, PDPK1, RGMB, MIR15B, STX8, MIR26B, TRHDE, POLR2L, NOTCH1, MAP1LC3B, LCP1, HMBS,
PFKL, FANCD2, CNN1, GBE1, BLM, ANP32A, PGK1, INSR, WSB1, TES, TNFRSF12A, DNAJB1, RHOB, PTTG1, SERPINB5, HDAC2, CRYZ, KL, ATP6V1A, SIRT4, HMGB1, PRLR, FGFR1, BGLAP, RNASEH1,
MIR150, TP53INP2, ZNF395, AQP1, ROCK2, SLC25A25, ATP8B1, MKI67, EIF2AK2, IVNS1ABP, RAB31, GNAS, PDIA3, RACK1, LYZ, DNAJB6, CALD1, RPS6KA1, SRSF2, CTH, OAT, PPIF, OLFML3, CSRP2, MMP1,
PEX1, RREB1, MGAT3, BMP4, EPB41L2, AKIRIN2, GCC1, MICALL2, CLTRN, PDS5B, ZNF121, JUNB, KIFC1, IGFBP7, TNFAIP2, FDFT1, ANKRD1, MITF, SLC2A2, MAP1B, MTUS1, PLAT, H2AX, CAPG, SULT1A1,
P4HA1, ADK, GDF15, ADORA1, PDK4, FOXF2, ELF2, RGS13, TRIM26, SOX3, EIF2B1, NR0B2, CCL7, ABCC3, PTPRH, TCIM, LAMP2, NR2F1, CAMK2D, MT1G, PDGFA, SPARC, G6PC1, PRNP, GUCY1B1,
CREBBP, PCSK9, EEF1G, ISG20, PAICS, SRM, HOMER3, RND2, CAB39L, EFNA4, MNT, USP25, U2AF1, LDB2, ITGB5, USP32, RASEF, E2F6, SFRP2, ERCC4, KLHL23, ANKRD46, CDK6, ANLN, MYH10,
RPS6, CCL20, HBEGF, HPX, ESR1, SULF2, KRT5, HRAS, APCS, TGFBR2, TMX4, LPAR1, PSMB9, CYP26B1, NRAP, ANGPT1, RSAD2, SMOX, ABCD3, MED17, RUNDC3B, NARF, ATP2A2, HSPH1, OAS3,
GUSBP1, MAFF, BNIP3, NR1I2, SLC39A8, PSAP, LYRM4, TUBB2A, PPARGC1A, IL33, ADH1A, MECP2, IL3, HTRA1, MAOB, MAP2K4, PLK3, STMN1, EMX2, TULP3, EYA1, SDAD1, LRRC8C, DDX50, GMPPA,
CHDH, TIMM8A, RCOR1, TRIM38, HLA-G, PSPC1, DBH, STAR, TPX2, TACC3, HIPK2, ZFP36L1, HSD11B2, GPX2, NCAM1, NR2F2, HOMER1, KIF1B, GMNN, MIR21, HOXB6, PRPF40A, RNMT, SUGCT, C2CD2,
CDYL, ABCG2, APEX1, AIF1L, SLC25A45, YPEL3, SLC17A2, ZCCHC24, FEM1B, SLCO4C1, DENND5A, TM6SF2, FAM43A, IL27RA, RAC1, PAX6, JAK2, RTN4, ARHGDIA, XRCC5, CDCA8, PLOD2, GPD2, FGF9, BCAT1,
ASAP1, IRAG2, HSF2, ACYP1, CHN1, NFX1, SAMM50, DENND2B, SSB, FTH1, TGM2, TRIM14, SAC3D1, MTF2, MMP10, HMGA1, PRDX1

Gene list: Eye Diseases
Link: http://ctdbase.org/detail.go?type=disease&acc=MESH:D005128
